initiation-specific glycolipid 1,6-alpha-mannosyltransferase activity
Saccharomyces cerevisiae S288C, Gene Ontology annotations

Catalysis of the transfer of an alpha-D-mannosyl residue from GDP-mannose to Man(8)GlcNAc or Man(9)GlcNAc via an alpha-(1->6)-D-mannosyl-D-mannose linkage to form Man(9)GlcNAc or Man(10)GlcNAc, respectively. This is the first step specific to the biosynthesis of the outer chain of yeast mannoproteins.

Identifier: GO:0033164
Synonyms: glycolipid 6-alpha-mannosyltransferase activity
Parent terms: is a alpha-1,6-mannosyltransferase activity
Aspect: molecular function
Evidence codes: EXP inferred from experiment; IDA direct assay; IEA electronic annotation; RCA reviewed computational analysis

Genes annotated directly (2):
- ALG2 (GDP-Man:Man(1)GlcNAc(2)-PP-dolichol alpha-1,3-mannosyltransferase): enables, IDA PMID:16878994; RCA (part of dolichol-linked oligosaccharide biosynthetic process; occurs in cytosol; has input alpha-D-mannosyl-beta-D-mannosyldiacetylchitobiosyldiphosphodolichol; has input GDP-alpha-D-mannose(2-); has output alpha-D-Man-(1->3)-[alpha-D-Man-(1->6)]-beta-D-Man-(1->4)-beta-D-GlcNAc-(1->4)-2-alpha-D-GlcNAc(PP-Dol))
- OCH1 (initiation-specific alpha-1,6-mannosyltransferase): enables, EXP PMID:1628616; EXP PMID:17042779; IEA
